Organism: Homo sapiens
Source: Enrichr library Elsevier Pathway Collection
Set type: genes taking part in a curated pathway
Resource: http://www.transgene.ru/disease-pathways/

Genes (32):
ADORA2A AKT1 BDNF CASP3 CASP9 CEBPB CHAT CHRM1 CNR1 CYCS DLG4 DRD1 DRD2 GNAQ GNAS GRM5 HIP1 HTT ITPR1 KMO MCU NFKBIA NOS2 NTRK2 PDPK1
PLCB3 PLCG1 SLC18A3 SLC1A2 SOD2 SRC XDH

Set: Glutamate Toxiicity Effects on Striatum Medium Spiny Neurons in Hantington's Disease
